Organism: Danio rerio
Source: FishEnrichr library Phenotype GeneRIF Predicted zscore
Set type: genes predicted for the term from their co-expression with genes already linked to it

Genes (70):
adora2b, aicda, aldh8a1, anxa4, arl6ip1, btr22, cap1, caspa, cd79a, cebp1, cebpa, csf3a, cxcr4b, enpp1, entpd1, fgf5, fli1rs, flt3, gpr84, grna, havcr1, hs1bp3, ifi30a, ifng1r, il1b,
irf7, irf8, lgals2a, lmo2, lrrk2, lyn, mafba, mcamb, mef2cb, mfng, mmp25b, mpeg1.1, mpx, nme2b.1, notch2, npsn, p2rx3a, pax5, pmaip1, ponzr1, pth4, ptmaa, rac2, rasgrp4, rgs2,
rpl3, scinlb, selp, slc3a2a, slc7a7, snx5, spi1b, tfec, tfpi2, tlr1, tlr2, tlr3, tmsb4x, tnfa, tnfb, tnfrsf1a, trpv1, tspan36, wasb, wt1a

Set: blood island
